Organism: Homo sapiens
Source: CellMarker 2.0
Tissue: Undefined
Condition: Undefined

Marker genes (4):
- CEACAM8 (CEA cell adhesion molecule 8): reported as CD66b; review (PMID 32753728)
- CXCR4 (C-X-C motif chemokine receptor 4): review (PMID 30898857)
- FCGR3A (Fc gamma receptor IIIa): reported as CD16; review (PMID 30898857)
- SELP (selectin P): reported as CD62; review (PMID 30898857)

Cell type: Neutrophil, Undefined, Undefined
Cell Ontology: CL:0000775
Papers: Neutrophil plasticity in the tumor microenvironment. Blood 2019 (PMID 30898857) | The immune contexture and Immunoscore in cancer prognosis and therapeutic efficacy. Nature reviews. Cancer 2020 (PMID 32753728)
